# SEVERE CONGENITAL NEUTROPENIA

Organism: Homo sapiens
Source: Enrichr library Jensen DISEASES Curated 2025
Set type: genes associated with a disease
Resource: http://diseases.jensenlab.org/

Genes (9):
- GFI1 (growth factor independent 1 transcriptional repressor)
- CSF3R (colony stimulating factor 3 receptor)
- WAS (WASP actin nucleation promoting factor)
- HAX1 (HCLS1 associated protein X-1)
- VPS45 (vacuolar protein sorting 45 homolog)
- TCIRG1 (T cell immune regulator 1, ATPase H+ transporting V0 subunit a3)
- ELANE (elastase, neutrophil expressed)
- JAGN1 (jagunal vesicle mediated transporter 1)
- G6PC3 (glucose-6-phosphatase catalytic subunit 3)
